Set: MP:0009339 decreased splenocyte number
Species: Mus musculus
Database: Enrichr library MGI Mammalian Phenotype 2017
Set type: genes associated with a phenotype

Genes (24):
- Akap13 (A kinase anchor protein 13)
- Apc (APC, WNT signaling pathway regulator)
- Blnk (B cell linker)
- Btk (Bruton agammaglobulinemia tyrosine kinase)
- C9ORF142
- Cd34 (CD34 antigen)
- Flt3 (FMS-like tyrosine kinase 3)
- Fos (Fos proto-oncogene, AP-1 transcription factor subunit)
- Ikzf1 (IKAROS family zinc finger 1)
- Lep (leptin)
- Lepr (leptin receptor)
- Lig4 (ligase IV, DNA, ATP-dependent)
- Mtor (mechanistic target of rapamycin kinase)
- Patz1 (POZ (BTB) and AT hook containing zinc finger 1)
- Rftn1 (raftlin lipid raft linker 1)
- Rnf8 (ring finger protein 8)
- Stat5a (signal transducer and activator of transcription 5A)
- Stat5b (signal transducer and activator of transcription 5B)
- Tcra (T cell receptor alpha chain)
- Themis (thymocyte selection associated)
- Twsg1 (twisted gastrulation BMP signaling modulator 1)
- Usp28 (ubiquitin specific peptidase 28)
- Zeb1 (zinc finger E-box binding homeobox 1)
- Zfp36l2 (zinc finger protein 36, C3H type-like 2)
